pulmonary valve morphogenesis
Rattus norvegicus, Gene Ontology annotations

The process in which the structure of the pulmonary valve is generated and organized.

Identifier: GO:0003184
Parent terms: is a heart valve morphogenesis; part of pulmonary valve development
Child terms with annotated genes: pulmonary valve formation (2)
Aspect: biological process
Evidence codes: IEA electronic annotation; ISO sequence orthology

Genes annotated directly (1):
- Nfatc1 (nuclear factor of activated T-cells 1): acts upstream of or within, ISO

Genes annotated directly: involved in, IEA; ISO (7):
Heyl Adamts5 Hey1 Smad6 Hey2 Notch1 Adamts19

Genes annotated directly: involved in, ISO (10):
- Bmp4 (bone morphogenetic protein 4)
- Slit2 (slit guidance ligand 2)
- Nos3 (nitric oxide synthase 3)
- Stra6 (signaling receptor and transporter of retinol STRA6)
- Notch2 (notch receptor 2)
- Tgfb2 (transforming growth factor, beta 2)
- Robo1 (roundabout guidance receptor 1)
- Jag1 (jagged canonical Notch ligand 1)
- Robo2 (roundabout guidance receptor 2)
- Smad2 (SMAD family member 2)

Further genes annotated to more specific terms (2):
- Gja5 (gap junction protein, alpha 5)
- Tbx20 (T-box transcription factor 20)
